Organism: Drosophila melanogaster
Source: FlyBase gene groups

Cis-trans isomerases (CTI) (35):
CG10907, CG11777, CG11858, CG14715, CG15767, CG17266, CG1847, CG2104, CG2852, CG30350, CG32236, CG32845, CG3492, CG3511, CG5071, CG5808, CG7747, CG7768, CG8509, Cyp1, cyp33, Cyp40, Cypl, dod, Fkbp12,
Fkbp14, Fkbp39, Fkbp59, GstZ1, GstZ2, Moca-cyp, ninaA, Ptpa, shu, zda

Macromolecular conformation isomerases (MCISO) (152):
Suv3, Setx, CG1582, cmet, mahe, Ddx56, Myo31DF, Upf1, CG32533, bel, CG8915, l(2)37Cb, rept, btv, CG7483, Rpt6R, Rpt5, CG8611, Dhx15, Dhc64C, Rpt4, Rhau, Dhc93AB, CG3339, Top1,
Brr2, CG10333, ath, CG9630, spas, Klp64D, CG10077, Mcm2, Kat60, Dhc62B, Klp67A, pea, Dbp45A, CG32344, Klp54D, Pif1, Rpt3R, RecQ4, Mcm7, Klp59C, Dhc98D, Blm, ais, hay, CG10793,
Myo28B1, Rtel1, Rpt3, CG31368, Dbp21E2, pont, Kif3C, Xpd, eIF4A, rin, kl-3, Dhc16F, kl-2, CG11403, SoYb, Rpt1, CG7878, Marcal1, CG3225, kat-60L1, kl-5, ncd, Hel25E, mus301, Klp10A,
dpa, CG14443, Dbp80, Mhc, Ddx1, Top2, obe, neb, Mov10, mei-W68, Klp98A, Mcm3, cos, jar, abs, Prp16, CG6418, CG6701, CG5800, PolQ, Klp3A, cana, zip, Mcm6, Klp59D,
CG9143, Dhc36C, Kif19A, nod, spn-E, Khc, Klp61F, tst, me31B, pit, Fancm, Myo95E, CG6204, Mcm5, kz, Khc-73, Rs1, Top3alpha, ck, Fign, didum, mtDNA-helicase, Rpt6, rec, pths,
unc-104, vas, Klp68D, Rpt2, Dnah3, Rpt4R, Myo81F, Rm62, Irbp, Gem3, Myo10A, RecQ5, armi, mle, sub, Prp5, Mtr4, Myo61F, Dna2, Dbp73D, Dhc1, Klp31E, BoYb, ninaC, pav,
Top3beta, Helz

Intramolecular lyases (INTL) (1):
- Inos (myo-inositol-1-phosphate synthase)

Intramolecular transferases (INTT) (16):
CG3045 CG34140 CG7849 Nop60B nst Pglym78 Pglym87 Pgm1 Pgm2a Pgm2b Pmm2 Pus1 Pus10 Pus7 RluA-1 RluA-2

Racemases and epimerases (RAE) (10):
Hsepi, CG9008, Gale, CG10467, CG32444, Rpe, Naxe, Srr, Gmer, Amacr

Intramolecular oxidoreductases (INTO) (35):
- CaBP1 (calcium-binding protein 1)
- CG10029 (uncharacterized protein)
- CG11334 (uncharacterized protein)
- CG18132 (uncharacterized protein)
- CG33177 (uncharacterized protein)
- CG33178 (uncharacterized protein)
- CG4592 (uncharacterized protein)
- CG4594 (uncharacterized protein)
- CG4598 (uncharacterized protein)
- CG7724 (uncharacterized protein)
- CG9302 (uncharacterized protein)
- CG9577 (uncharacterized protein)
- Dci (Dodecenoyl-CoA delta-isomerase)
- ERp44 (Endoplasmic reticulum protein 44)
- ERp60 (Endoplasmic reticulum p60)
- Gip (GIP-like)
- GstE14 (Glutathione S transferase E14)
- GstS1 (Glutathione S transferase S1)
- Idi (Isopentenyl-diphosphate delta isomerase)
- Mgstl (Microsomal glutathione S-transferase-like)
- Mpi (Mannose phosphate isomerase)
- p23 (p23)
- Pdi (Protein disulfide isomerase)
- Pgi (Phosphoglucose isomerase)
- prtp (pretaporter)
- Qsox1 (Quiescin sulfhydryl oxidase 1)
- Qsox2 (Quiescin sulfhydryl oxidase 2)
- Qsox3 (Quiescin sulfhydryl oxidase 3)
- Qsox4 (Quiescin sulfhydryl oxidase 4)
- Rpi (Ribose-5-phosphate isomerase)
- Su(P) (Suppressor of ref(2)P sterility)
- Tpi (Triose phosphate isomerase)
- yellow-f (yellow-f)
- yellow-f2 (yellow-f2)
- yellow-h (yellow-h)

Gene group: Isomerases (ISO)
Identifier: FBgg0000800
Parent terms: subgroup of Enzymes (ENZ)
Child terms with annotated genes: Cis-trans isomerases (CTI) (35); Macromolecular conformation isomerases (MCISO) (152); Intramolecular lyases (INTL) (1); Intramolecular transferases (INTT) (16); Racemases and epimerases (RAE) (10); Intramolecular oxidoreductases (INTO) (35)
